metabolic dysfunction-associated steatotic liver disease
Xenopus laevis, Alliance of Genome Resources disease annotations

A steatotic liver disease characterized by at least one of five specified cardiometabolic risk factors and no other discernible cause with normal to no alcohol use. The five cardiometabolic risk factors are: (1) higher than normal body mass index or waist circumference; (2) higher than normal serum glucose or glycated hemoglobin level, or type 2 diabetes; (3) higher than normal blood pressure or hypertensive treatment; (4) higher than normal plasma triglycerides or lipid lowering treatment; and (5) lower than normal plasma high-density lipoprotein cholesterol.

Identifier: DOID:0080208
Synonyms: MAFLD; MASLD; metabolic-associated fatty liver disease; metabolic dysfunction-associated fatty liver disease; metabolic dysfunction-related steatotic liver disease; NAFL
Parent terms: is a steatotic liver disease
Child terms with annotated genes: metabolic dysfunction-associated steatohepatitis (39)
Evidence codes: IEA electronic annotation

Associated genes (74):
- ccl5.L (chemokine (C-C motif) ligand 5 L homeolog): marker via orthology, IEA based on CCL5 (Hsa)
- adipor2.S (adiponectin receptor 2 S homeolog): implicated via orthology, IEA based on ADIPOR2 (Hsa) | marker via orthology, IEA based on ADIPOR2 (Hsa)
- krt18.S (keratin 18, type I, gene 1 S homeolog): marker via orthology, IEA based on KRT18 (Hsa)
- serpine1.L (serpin peptidase inhibitor, clade E (nexin, plasminogen activator inhibitor type 1), member 1 L homeolog): marker via orthology, IEA based on SERPINE1 (Hsa)
- tlr9.L (toll like receptor 9 L homeolog): marker via orthology, IEA based on TLR9 (Hsa)
- ppargc1a.L (PPARG coactivator 1 alpha L homeolog): implicated via orthology, IEA based on PPARGC1A (Hsa)
- samm50.L (SAMM50 sorting and assembly machinery component L homeolog): implicated via orthology, IEA based on SAMM50 (Hsa)
- htr2a.L (5-hydroxytryptamine (serotonin) receptor 2A, G protein-coupled L homeolog): marker via orthology, IEA based on HTR2A (Hsa)
- abcc2.L (ATP binding cassette subfamily C member 2 L homeolog): implicated via orthology, IEA based on ABCC2 (Hsa)
- dgat2.L (diacylglycerol O-acyltransferase 2 L homeolog): implicated via orthology, IEA based on DGAT2 (Hsa)
- gpt2.S (glutamic-pyruvate transaminase (alanine aminotransferase) 2 S homeolog): marker via orthology, IEA based on GPT2 (Hsa)
- il10.L (interleukin 10 L homeolog): marker via orthology, IEA based on IL10 (Hsa)
- vdr.L (vitamin D receptor L homeolog): marker via orthology, IEA based on VDR (Hsa)
- krt18.3.S (keratin 18, gene 3 S homeolog): marker via orthology, IEA based on KRT18 (Hsa)
- adipoq.L (adiponectin, C1Q and collagen domain containing L homeolog): marker via orthology, IEA based on ADIPOQ (Hsa) | implicated via orthology, IEA based on ADIPOQ (Hsa)
- hamp.L (hepcidin 1 L homeolog): marker via orthology, IEA based on HAMP (Hsa)
- ccl5.S (chemokine (C-C motif) ligand 5 S homeolog): marker via orthology, IEA based on CCL5 (Hsa)
- srebf1.S (sterol regulatory element binding transcription factor 1 S homeolog): implicated via orthology, IEA based on SREBF1 (Hsa)
- ppargc1a.S (PPARG coactivator 1 alpha S homeolog): implicated via orthology, IEA based on PPARGC1A (Hsa)
- htr2a.S (5-hydroxytryptamine (serotonin) receptor 2A, G protein-coupled S homeolog): marker via orthology, IEA based on HTR2A (Hsa)
- htr2b.L (5-hydroxytryptamine (serotonin) receptor 2B, G protein-coupled L homeolog): marker via orthology, IEA based on HTR2B (Hsa)
- mttp.L (microsomal triglyceride transfer protein, gene 1 L homeolog): implicated via orthology, IEA based on MTTP (Hsa)
- akt1.S (AKT serine/threonine kinase 1 S homeolog): implicated via orthology, IEA based on AKT1 (Hsa)
- ucp2.S (uncoupling protein 2 (mitochondrial, proton carrier) S homeolog): marker via orthology, IEA based on UCP2 (Hsa)
- pnpla3.S (patatin like phospholipase domain containing 3 S homeolog): implicated via orthology, IEA based on PNPLA3 (Hsa)
- sirt1.L (sirtuin 1 L homeolog): marker via orthology, IEA based on SIRT1 (Hsa)
- pla2g7.L (phospholipase A2 group VII L homeolog): marker via orthology, IEA based on PLA2G7 (Hsa)
- krt18.3.L (keratin 18, gene 3 L homeolog): marker via orthology, IEA based on KRT18 (Hsa)
- akt1.L (AKT serine/threonine kinase 1 L homeolog): implicated via orthology, IEA based on AKT1 (Hsa)
- ucp2.L (uncoupling protein 2 (mitochondrial, proton carrier) L homeolog): marker via orthology, IEA based on UCP2 (Hsa)
- gpt.L (glutamic-pyruvate transaminase (alanine aminotransferase) L homeolog): marker via orthology, IEA based on GPT (Hsa)
- il1b.L (interleukin 1 beta L homeolog): implicated via orthology, IEA based on IL1B (Hsa)
- aldh2.L (aaldehyde dehydrogenase 2 family member L homeolog): implicated via orthology, IEA based on ALDH2 (Hsa)
- tnf.S (tumor necrosis factor S homeolog): marker via orthology, IEA based on TNF (Hsa)
- serpine1.S (serpin peptidase inhibitor, clade E (nexin, plasminogen activator inhibitor type 1), member 1 S homeolog): marker via orthology, IEA based on SERPINE1 (Hsa)
- ggt1.L (gamma-glutamyltransferase 1 L homeolog): marker via orthology, IEA based on GGT1 (Hsa)
- gpt.S (glutamic-pyruvate transaminase (alanine aminotransferase) S homeolog): marker via orthology, IEA based on GPT (Hsa)
- srebf1.L (sterol regulatory element binding transcription factor 1 L homeolog): implicated via orthology, IEA based on SREBF1 (Hsa)
- ccr2.L (chemokine (C-C motif) receptor 2 L homeolog): implicated via orthology, IEA based on CCR2 (Hsa)
- sod2.L (superoxide dismutase 2 L homeolog): implicated via orthology, IEA based on SOD2 (Hsa)
- krt18.L (keratin 18, type I, gene 1 L homeolog): marker via orthology, IEA based on KRT18 (Hsa)
- il1b.S (interleukin 1 beta S homeolog): implicated via orthology, IEA based on IL1B (Hsa)
- lep.S (leptin S homeolog): marker via orthology, IEA based on LEP (Hsa)
- il6.L (interleukin 6 L homeolog): marker via orthology, IEA based on IL6 (Hsa)
- htr2b.S (5-hydroxytryptamine (serotonin) receptor 2B, G protein-coupled S homeolog): marker via orthology, IEA based on HTR2B (Hsa)
- tnf.L (tumor necrosis factor L homeolog): marker via orthology, IEA based on TNF (Hsa)
- mthfr.L (methylenetetrahydrofolate reductase (NAD(P)H) L homeolog): implicated via orthology, IEA based on MTHFR (Hsa)
- lepr.L (leptin receptor L homeolog): implicated via orthology, IEA based on LEPR (Hsa)
- ngf.S (nerve growth factor S homeolog): marker via orthology, IEA based on NGF (Hsa)
- nts.L (neurotensin L homeolog): marker via orthology, IEA based on NTS (Hsa)
- mttp.S (microsomal triglyceride transfer protein, gene 1 S homeolog): implicated via orthology, IEA based on MTTP (Hsa)
- adipoq.S (adiponectin, C1Q and collagen domain containing S homeolog): marker via orthology, IEA based on ADIPOQ (Hsa) | implicated via orthology, IEA based on ADIPOQ (Hsa)
- lepr.S (leptin receptor S homeolog): implicated via orthology, IEA based on LEPR (Hsa)
- samm50.S (SAMM50 sorting and assembly machinery component S homeolog): implicated via orthology, IEA based on SAMM50 (Hsa)
- mthfr.S (methylenetetrahydrofolate reductase (NAD(P)H) S homeolog): implicated via orthology, IEA based on MTHFR (Hsa)
- pnpla3.L (patatin like phospholipase domain containing 3 L homeolog): implicated via orthology, IEA based on PNPLA3 (Hsa)
- ggt1.S (gamma-glutamyltransferase 1 S homeolog): marker via orthology, IEA based on GGT1 (Hsa)
- il18.L (interleukin 18 gene 1 L homeolog): marker via orthology, IEA based on IL18 (Hsa)
- nts.S (neurotensin S homeolog): marker via orthology, IEA based on NTS (Hsa)
- lep.L (leptin L homeolog): marker via orthology, IEA based on LEP (Hsa)
- gpt2.L (glutamic-pyruvate transaminase (alanine aminotransferase) 2 L homeolog): marker via orthology, IEA based on GPT2 (Hsa)
- il6.S (interleukin 6 S homeolog): marker via orthology, IEA based on IL6 (Hsa)
- vdr.S (vitamin D receptor S homeolog): marker via orthology, IEA based on VDR (Hsa)
- il10.S (interleukin 10 S homeolog): marker via orthology, IEA based on IL10 (Hsa)
- tg.L (thyroglobulin L homeolog): implicated via orthology, IEA based on TG (Hsa)
- sirt1.S (sirtuin 1 S homeolog): marker via orthology, IEA based on SIRT1 (Hsa)
- ngf.L (nerve growth factor L homeolog): marker via orthology, IEA based on NGF (Hsa)
- mttp.2.S (microsomal triglyceride transfer protein, gene 2 S homeolog): implicated via orthology, IEA based on MTTP (Hsa)
- dgat2.S (diacylglycerol O-acyltransferase 2 S homeolog): implicated via orthology, IEA based on DGAT2 (Hsa)
- sod2.S (superoxide dismutase 2 S homeolog): implicated via orthology, IEA based on SOD2 (Hsa)
- il18.S (interleukin 18 gene 1 S homeolog): marker via orthology, IEA based on IL18 (Hsa)
- hamp.S (hepcidin 1 S homeolog): marker via orthology, IEA based on HAMP (Hsa)
- ccr2.S (chemokine (C-C motif) receptor 2 S homeolog): implicated via orthology, IEA based on CCR2 (Hsa)
- adipor2.L (adiponectin receptor 2 L homeolog): implicated via orthology, IEA based on ADIPOR2 (Hsa) | marker via orthology, IEA based on ADIPOR2 (Hsa)

Further genes annotated to more specific terms (23):
cxcl10.L, cldn1.L, ripk3l.2.L, cldn1.S, serpinf1.L, adra2a.S, cyp7a1.L, smad10.L, irf5.L, acer3.L, smad10.S, nr1h4.S, apoa1.S, acer3.S, smad4.L, adra2a.L, nr1h4.L, irf5.S, smad4.S, cyp7a1.S, vwf.L, apoa1.L, cxcl10.S
